# POP4

Organism: Homo sapiens
Source: miEAA, NPInter mature

microRNAs (8):
- hsa-miR-3190-5p
- hsa-miR-1262
- hsa-miR-218-1-3p
- hsa-miR-363-3p
- hsa-miR-9-5p
- hsa-miR-642a-5p
- hsa-miR-455-3p
- hsa-miR-593-3p
